SEC13 (Saccharomyces cerevisiae): relations recorded in curated interaction databases

SEC13 interacts with ADH1 (BioGRID) [PMID 18046405]; BET1 (BioGRID) [PMID 9685263, 23904270]; NAB2 (BioGRID) [PMID 19840948]; NEO1 (BioGRID) [PMID 23904270]; NPR2 (IntAct/BioGRID) [PMID 25073740]; NPR3 (IntAct/BioGRID) [PMID 25073740]; NUP133 (IntAct/BioGRID) [PMID 11805837, 15741174, 18046405, 19503077, 25139911]; NUP85 (IntAct/BioGRID) [PMID 10747086, 11805826, 15741174, 16429126, 18046405, 19111661 and 4 more]; RPL10 (IntAct) [PMID 16429126]; RPL7A (IntAct) [PMID 16429126]; SLF1 (BioGRID) [PMID 22271760]; SSA1 (IntAct) [PMID 19536198, 23217712]; SSA2 (IntAct) [PMID 16429126].
SEC13 is in a complex with NPR2 (IntAct) [PMID 14681455, 21454883, 23974112, 25073740]; NPR3 (IntAct) [PMID 14681455, 21454883, 23974112, 25073740].